Organism: Mus musculus
Source: MSigDB 2026.2.Mm, Mammalian Phenotype Ontology

Members (8):
- Apaf1 (apoptotic peptidase activating factor 1)
- Casp9 (caspase 9)
- Cycs (cytochrome c, somatic)
- Dennd1a (DENN domain containing 1A)
- Ift88 (intraflagellar transport 88)
- Kdm2b (lysine (K)-specific demethylase 2B)
- Pak1ip1 (PAK1 interacting protein 1)
- Six3 (sine oculis-related homeobox 3)

Gene set: MP_INCREASED_MIDBRAIN_SIZE
greater than average size of the brain region derived from the middle of the three cerebral vesicles of the embryo; this region controls sensory and motor functions in the adult, including eye movement and coordination of auditory and visual reflexes
Exact source: MP:0012091
